Organism: Homo sapiens
Source: miEAA, NPInter mature

microRNAs (1):
hsa-miR-106a-3p

microRNA set: RP11-104H15.7
